absent brunner's glands
Mus musculus (genes given as human orthologs), Harmonizome dataset MPO Gene-Phenotype Associations

absence of the branched acinotubular glands found in the submucosa of the duodenum located above the Sphincter of Oddi; their main function is to produce a mucus-rich alkaline secretion (containing bicarbonate) to protect the duodenum from the acidic content of chyme, provide an alkaline condition for the intestinal enzymes to be active (thus enabling absorption to take place), and lubricate the intestinal walls; they also secrete urogastrone, which inhibits parietal and chief cells of the stomach from secreting acid and their digestive enzymes (Mammalian Phenotype Ontology, MP_0012520)

Link: http://www.informatics.jax.org/searches/Phat.cgi?id=MP:0012520
Set type: phenotype
Association: gene-phenotype associations from phenotyping studies of knockout mice
Measurement: association by various assays depending on phenotype

Genes (1):
PDX1
